microRNA set: LTBP1
Species: Homo sapiens
Database: miEAA, NPInter mature

microRNAs (73):
hsa-miR-191-3p, hsa-miR-34a-3p, hsa-miR-4297, hsa-miR-211-5p, hsa-miR-629-3p, hsa-miR-26a-2-3p, hsa-miR-103a-2-5p, hsa-miR-655-3p, hsa-miR-340-3p, hsa-miR-4287, hsa-miR-148a-3p, hsa-miR-466, hsa-miR-513c-5p, hsa-miR-30e-3p, hsa-miR-338-3p, hsa-miR-454-3p, hsa-miR-1297, hsa-miR-135b-3p, hsa-miR-27b-3p, hsa-miR-514b-3p, hsa-miR-204-5p, hsa-miR-369-3p, hsa-miR-4465, hsa-miR-323b-3p, hsa-miR-27a-3p,
hsa-miR-148b-3p, hsa-miR-556-3p, hsa-miR-208b-3p, hsa-miR-590-3p, hsa-miR-30a-3p, hsa-miR-130b-3p, hsa-miR-1236-3p, hsa-miR-152-3p, hsa-miR-4295, hsa-miR-1184, hsa-miR-141-3p, hsa-miR-106a-3p, hsa-miR-26b-3p, hsa-miR-3065-3p, hsa-miR-513a-3p, hsa-miR-3121-3p, hsa-miR-1324, hsa-miR-374b-3p, hsa-miR-374a-3p, hsa-miR-1252-5p, hsa-miR-200a-3p, hsa-miR-3147, hsa-miR-100-3p, hsa-miR-4259, hsa-miR-301a-3p,
hsa-miR-205-3p, hsa-miR-1825, hsa-miR-301b-3p, hsa-miR-3158-3p, hsa-miR-621, hsa-miR-635, hsa-miR-2115-3p, hsa-miR-208a-3p, hsa-miR-21-3p, hsa-miR-30d-3p, hsa-miR-4276, hsa-miR-130a-3p, hsa-miR-3137, hsa-miR-128-3p, hsa-miR-92a-1-5p, hsa-miR-646, hsa-miR-154-3p, hsa-miR-181a-2-3p, hsa-miR-1279, hsa-miR-548c-3p, hsa-miR-656-3p, hsa-miR-129-2-3p, hsa-miR-376a-5p
